Organism: Homo sapiens
Source: miEAA, NPInter mature

microRNAs (3):
hsa-miR-331-3p, hsa-miR-7-2-3p, hsa-miR-199a-5p

microRNA set: NONHSAG018009
